# split hand-foot malformation 4

Organism: Danio rerio
Source: Alliance of Genome Resources disease annotations
Evidence codes: IEA electronic annotation

A split-hand/foot malformation that has material basis in heterozygous mutation in the TP63 gene on chromosome 3q28.

Associated genes (1):
- tp63 (tumor protein p63): implicated via orthology, IEA based on TP63 (Hsa)

Identifier: DOID:0090023
Synonyms: SHFM4
Parent terms: is a autosomal dominant disease; is a split hand-foot malformation
